# DNA repair (GO:0006281)

Organism: Danio rerio
Source: FishEnrichr library GO Biological Process 2018
Set type: genes annotated to a Gene Ontology biological process

Genes (51):
rnf168, usp36, fancc, neil3, eme1, eme2, msh2, rad9a, msh5, dclre1c, tdp2b, xrcc1, parp3, ascc3, si:ch211-141o9, wrn, pcna, dna2, rad9b, wdhd1, msh6, recql4, dclre1b, lig3, dclre1a,
inip, msh4, usp42, trip13, xndc1n, si:dkey-28b4, psme4a, pnkp, brcc3, msh3, ube2na, lig1, mnat1, brip1, timeless, psme4b, pold1, recql5, neil1, mpg, dot1l, aptx, prkdc, cdca5, ube2nb,
rbm17
